Organism: Drosophila melanogaster
Source: Alliance of Genome Resources disease annotations
Evidence codes: IEA electronic annotation

Associated genes (1):
- glo (glorund): implicated via orthology, IEA based on HNRNPH2 (Hsa), Hnrnph2 (Mmu)

Disease: syndromic X-linked intellectual developmental disorder Bain type
A syndromic X-linked syndromic intellectual disability characterized by delayed psychomotor development, impaired intellectual development with behavioral abnormalities, and musculoskeletal and growth abnormalities that has material basis in heterozygous mutation in the HNRNPH2 gene on chromosome Xq22.1.
Identifier: DOID:0070538
Synonyms: Bain type of X-linked syndromic mental retardation; HNRNPH2-related neurodevelopmental disorder; HNRNPH2-RNDD; INTELLECTUAL DISABILITY, X-LINKED, SYNDROMIC, BAIN TYPE; Mental Retardation, X-linked, Syndrome, Bain Type; MRXSB
Parent terms: is a syndromic X-linked intellectual disability
